Organism: Rattus norvegicus
Source: Alliance of Genome Resources disease annotations
Evidence codes: IEA electronic annotation

Associated genes (1):
- Pomgnt2 (protein O-linked mannose N-acetylglucosaminyltransferase 2 (beta 1,4-)): implicated via orthology, IEA based on POMGNT2 (Hsa)

Disease: muscular dystrophy-dystroglycanopathy type C8
A muscular dystrophy-dystroglycanopathy characterized by onset in childhood of a variable phrenotype that ranges from mild intellectual disability and gait abnormalities to asymptomatic that has material basis in homozygous or compound heterozygous mutation in the POMGNT2 gene on chromosome 3p22.1.
Identifier: DOID:0112382
Synonyms: Autosomal Recessive Limb-Girdle Muscular Dystrophy 24; Autosomal Recessive Limb-Girdle Muscular Dystrophy Type 24; LGMDR24; limb-girdle muscular dystrophy-dystroglycanopathy (type C8); MDDGC8; MUSCULAR DYSTROPHY-DYSTROGLYCANOPATHY (LIMB-GIRDLE), TYPE C, 8
Parent terms: is a autosomal recessive limb-girdle muscular dystrophy; is a muscular dystrophy-dystroglycanopathy
